Organism: Drosophila melanogaster
Source: Alliance of Genome Resources disease annotations
Evidence codes: IEA electronic annotation

Associated genes (10):
- Appl (beta amyloid protein precursor-like): implicated via orthology, IEA based on APP (Hsa)
- CG12147 (uncharacterized protein): marker via orthology, IEA based on CSNK1A1 (Hsa)
- CkIalpha (Casein kinase Ialpha): marker via orthology, IEA based on CSNK1A1 (Hsa)
- Dg (Dystroglycan): implicated via orthology, IEA based on DAG1 (Hsa)
- gammaTub23C (gamma-Tubulin at 23C): implicated via orthology, IEA based on TUBG1 (Hsa)
- Mhc (Myosin heavy chain): implicated, CEA (Mhc<10>|P{Mhc.E701K}unspecified) PMID:22496423 | implicated via orthology, IEA based on MYH2 (Hsa)
- Snmp1 (Sensory neuron membrane protein 1): marker via orthology, IEA based on CD36 (Hsa)
- Snmp2 (Sensory neuron membrane protein 2): marker via orthology, IEA based on CD36 (Hsa)
- Sod2 (Superoxide dismutase 2 (Mn)): implicated via orthology, IEA based on SOD2 (Hsa)
- TER94 (Transitional endoplasmic reticulum 94): implicated via orthology, IEA based on VCP (Hsa)

Further genes annotated to more specific terms (8):
- AnxB11 (Annexin B11)
- Hrb87F (Heterogeneous nuclear ribonucleoprotein at 87F)
- Hrb98DE (Heterogeneous nuclear ribonucleoprotein at 98DE)
- msi (musashi)
- Rbp6 (RNA-binding protein 6)
- Rpt6 (Regulatory particle triple-A ATPase 6)
- Rpt6R (Regulatory particle triple-A ATPase 6-related)
- sqd (squid)

Disease: inclusion body myositis
A myositis that is characterized by late onset of skeletal muscle inflammation, weakness, and atrophy with cytoplasmic granules and vacuoles in the muscle.
Identifier: DOID:3429
Synonyms: Hereditary Inclusion Body Myopathy; HIBM; IBM; inclusion body myositides; sporadic inclusion body myopathy; sporadic inclusion body myositis
Parent terms: is a myositis
Child terms with annotated genes: inclusion body myopathy with Paget disease of bone and frontotemporal dementia (9); congenital myopathy 6 (1)
